GO term: regulation of B cell proliferation
Species: Homo sapiens
Database: Gene Ontology annotations
Description: Any process that modulates the frequency, rate or extent of B cell proliferation.
Identifier: GO:0030888
Synonyms: regulation of B lymphocyte proliferation; regulation of B-cell proliferation; regulation of B-lymphocyte proliferation
Parent terms: is a regulation of lymphocyte proliferation; is a regulation of B cell activation
Regulates: regulates B cell proliferation
Child terms with annotated genes: negative regulation of B cell proliferation (12); positive regulation of B cell proliferation (35)
Aspect: biological process
Evidence codes: IBA biological aspect of ancestor; IDA direct assay; IEA electronic annotation; ISS sequence or structural similarity; NAS non-traceable author statement

Genes annotated directly (10):
- AHR (aryl hydrocarbon receptor): involved in, IDA PMID:15681594
- BTLA (B and T lymphocyte associated): involved in, NAS PMID:27693350
- CD22 (CD22 molecule): involved in, ISS (occurs in B-1 B cell; occurs in bone marrow; occurs in B-1 B cell; occurs in spleen; occurs in follicular B cell); IBA; IEA
- EBI3 (Epstein-Barr virus induced 3): involved in, NAS PMID:34788131
- IKZF3 (IKAROS family zinc finger 3): involved in, ISS; IEA
- IL12A (interleukin 12A): involved in, NAS PMID:34788131
- IL12RB2 (interleukin 12 receptor subunit beta 2): involved in, NAS PMID:34788131
- IL27RA (interleukin 27 receptor subunit alpha): involved in, NAS PMID:34788131
- MZB1 (marginal zone B and B1 cell specific protein): involved in, ISS; IEA
- TNFRSF14 (TNF receptor superfamily member 14): involved in, NAS PMID:27693350

Complexes and other annotated entities (2):
- Interleukin-35 receptor ligand type 2 complex: involved in, NAS PMID:34788131
- B-T lymphocyte attenuator, BTLA-TNFRSF14 complex: involved in, NAS PMID:27693350

Further genes annotated to more specific terms (47):
CHRNB2, MIR185, IL21, CD74, BTK, TNFRSF21, IRS2, IL5, BMI1, TNFSF13, ATM, TCF3, IL7, EPHB2, FCGR2B, SASH3, MIF, TNFRSF4, FCRL3, RC3H1, CD81, TNFRSF13C, CLCF1, TNFSF13B, TFRC,
CDKN2A, GPR183, NFATC2, TLR9, IL2, IL10, CD300A, MEF2C, PTPRC, CD38, IL13, CD320, NCKAP1L, PRLR, BCL2, TIRAP, VAV3, TYROBP, IL4, MNDA, TNFRSF13B, CTLA4
